Structure: adult GABAergic doublesex AbN (male) neuron
Species: Drosophila melanogaster
Database: Alliance of Genome Resources curated wild-type expression
Description: Adult doublesex AbN neuron of the adult male that also produces GABA. There are approximately 150 of these cells in the male and a larger number in the female. Two of these (not seen in the female) project to the mesothoracic and prothoracic neuromeres, with others arborizing locally in the abdominal neuromere. Some of these neurons appear to synapse to the glutamatergic AbN neurons (Pavlou et al., 2016).
Identifier: FBbt:00047382
Synonyms: dsx/Gad1-Abg (male)
Parent terms: is a adult abdominal doublesex (male) neuron; is a adult GABAergic doublesex AbN neuron

Genes expressed here (1):
- dsx (doublesex): (adult stage, in situ reporter) PMID:27855059
